# NFKBIZ (NFKB inhibitor zeta) (part 2 of 3)

Organism: Homo sapiens
Source: GTRD 20.06
Method: at least one ChIP-seq meta-cluster of the factor in the promoter, -1000 to +100 bp from the transcription start site

Bound genes, continued:
ENSG00000259409, ENSG00000259424, ENSG00000259467, ENSG00000259522, ENSG00000259579, ENSG00000259595, ENSG00000259641, ENSG00000259699, ENSG00000259738, ENSG00000259784, ENSG00000259826, ENSG00000259827, ENSG00000259843, ENSG00000259943, ENSG00000259984, ENSG00000260000, ENSG00000260031, ENSG00000260057, ENSG00000260093, ENSG00000260213, ENSG00000260233, ENSG00000260274, ENSG00000260342, ENSG00000260352, ENSG00000260404,
ENSG00000260420, ENSG00000260430, ENSG00000260493, ENSG00000260498, ENSG00000260565, ENSG00000260608, ENSG00000260669, ENSG00000260714, ENSG00000260729, ENSG00000260735, ENSG00000260778, ENSG00000260806, ENSG00000261029, ENSG00000261054, ENSG00000261071, ENSG00000261147, ENSG00000261348, ENSG00000261427, ENSG00000261439, ENSG00000261514, ENSG00000261553, ENSG00000261574, ENSG00000261575, ENSG00000261645, ENSG00000261832,
ENSG00000261884, ENSG00000262099, ENSG00000262304, ENSG00000262481, ENSG00000262660, ENSG00000262772, ENSG00000262879, ENSG00000263020, ENSG00000263063, ENSG00000263884, ENSG00000263934, ENSG00000264057, ENSG00000264070, ENSG00000264404, ENSG00000264488, ENSG00000264538, ENSG00000264545, ENSG00000264630, ENSG00000264772, ENSG00000264920, ENSG00000265008, ENSG00000265257, ENSG00000265342, ENSG00000265758, ENSG00000265799,
ENSG00000265818, ENSG00000266501, ENSG00000266575, ENSG00000266824, ENSG00000266929, ENSG00000267001, ENSG00000267036, ENSG00000267120, ENSG00000267140, ENSG00000267173, ENSG00000267228, ENSG00000267314, ENSG00000267334, ENSG00000267340, ENSG00000267385, ENSG00000267530, ENSG00000267740, ENSG00000267750, ENSG00000267751, ENSG00000267827, ENSG00000267852, ENSG00000267986, ENSG00000268107, ENSG00000268133, ENSG00000268750,
ENSG00000268870, ENSG00000269019, ENSG00000269026, ENSG00000269038, ENSG00000269139, ENSG00000269303, ENSG00000269590, ENSG00000269637, ENSG00000269755, ENSG00000269921, ENSG00000269961, ENSG00000270024, ENSG00000270177, ENSG00000270316, ENSG00000270344, ENSG00000270419, ENSG00000270507, ENSG00000270562, ENSG00000270876, ENSG00000271040, ENSG00000271335, ENSG00000271380, ENSG00000271430, ENSG00000271443, ENSG00000271538,
ENSG00000271576, ENSG00000271616, ENSG00000271714, ENSG00000271784, ENSG00000271888, ENSG00000271991, ENSG00000272086, ENSG00000272146, ENSG00000272162, ENSG00000272172, ENSG00000272192, ENSG00000272259, ENSG00000272269, ENSG00000272273, ENSG00000272410, ENSG00000272438, ENSG00000272459, ENSG00000272502, ENSG00000272523, ENSG00000272524, ENSG00000272556, ENSG00000272617, ENSG00000272645, ENSG00000272657, ENSG00000272662,
ENSG00000272663, ENSG00000272741, ENSG00000272752, ENSG00000272772, ENSG00000272869, ENSG00000272888, ENSG00000272896, ENSG00000272916, ENSG00000272921, ENSG00000272931, ENSG00000272994, ENSG00000273066, ENSG00000273084, ENSG00000273106, ENSG00000273154, ENSG00000273155, ENSG00000273171, ENSG00000273179, ENSG00000273217, ENSG00000273269, ENSG00000273272, ENSG00000273341, ENSG00000273345, ENSG00000273432, ENSG00000273596,
ENSG00000273654, ENSG00000273674, ENSG00000273724, ENSG00000274259, ENSG00000274269, ENSG00000274322, ENSG00000274430, ENSG00000274760, ENSG00000274874, ENSG00000275198, ENSG00000275294, ENSG00000275386, ENSG00000275395, ENSG00000275630, ENSG00000275646, ENSG00000275674, ENSG00000275688, ENSG00000275944, ENSG00000276087, ENSG00000276470, ENSG00000276784, ENSG00000276805, ENSG00000277072, ENSG00000277112, ENSG00000277511,
ENSG00000277602, ENSG00000277611, ENSG00000277755, ENSG00000277782, ENSG00000277830, ENSG00000278013, ENSG00000278050, ENSG00000278144, ENSG00000278400, ENSG00000278953, ENSG00000279063, ENSG00000279069, ENSG00000279114, ENSG00000279140, ENSG00000279174, ENSG00000279212, ENSG00000279259, ENSG00000279283, ENSG00000279306, ENSG00000279322, ENSG00000279397, ENSG00000279407, ENSG00000279446, ENSG00000279472, ENSG00000279488,
ENSG00000279584, ENSG00000279602, ENSG00000279613, ENSG00000279650, ENSG00000279663, ENSG00000279691, ENSG00000279742, ENSG00000279852, ENSG00000279859, ENSG00000279865, ENSG00000279879, ENSG00000279901, ENSG00000279959, ENSG00000280040, ENSG00000280057, ENSG00000280068, ENSG00000280129, ENSG00000280151, ENSG00000280152, ENSG00000280186, ENSG00000280194, ENSG00000280233, ENSG00000280277, ENSG00000280302, ENSG00000280303,
ENSG00000280331, ENSG00000280367, ENSG00000280426, ENSG00000280440, ENSG00000280571, ENSG00000280607, ENSG00000280671, ENSG00000280734, ENSG00000280890, ENSG00000280893, ENSG00000280987, ENSG00000281010, ENSG00000281162, ENSG00000281311, ENSG00000282527, ENSG00000282682, ENSG00000282827, ENSG00000282870, ENSG00000283023, ENSG00000283156, ENSG00000283196, ENSG00000283208, ENSG00000283245, ENSG00000283263, ENSG00000283299,
ENSG00000283352, ENSG00000283528, ENSG00000283563, ENSG00000283590, ENSG00000283619, ENSG00000283635, ENTPD1-AS1, ENTPD4, ENTPD6, ENTPD8, ENTR1, ENY2, EOLA1, EOLA1-DT, EP300, EP400, EP400P1, EPAS1, EPB41, EPB41L2, EPB41L4B, EPB41L5, EPC1, EPC2, EPCIP-AS1,
EPHA2, EPHB3, EPHB4, EPHX1, EPHX2, EPM2A, EPM2A-DT, EPM2AIP1, EPO, EPRS1, EPS15, EPS8, EPS8L2, ERAL1, ERAP1, ERC1, ERCC1, ERCC3, ERCC5, ERCC6, ERCC6L, ERCC8, ERF, ERG28, ERGIC1,
ERH, ERI1, ERI2, ERI3, ERICH6, ERICH6-AS1, ERLEC1, ERLIN2, ERMAP, ERMARD, ERN1, ERO1B, ERP44, ERVK3-1, ESCO1, ESD, ESF1, ESPL1, ESPNL, ESR2, ESRRA, ESYT1, ESYT2, ESYT3, ETF1,
ETFB, ETFBKMT, ETHE1, ETV3, ETV4, ETV6, EVA1A-AS, EVI5, EVI5L, EVL, EXD1, EXD2, EXD3, EXOC2, EXOC3, EXOC3L1, EXOC4, EXOC5, EXOC6B, EXOC7, EXOSC1, EXOSC10, EXOSC3, EXOSC6, EXOSC8,
EXOSC9, EXT1, EXTL2, EYS, EZH1, EZR, F11, F11R, F2, F7, FAABTP, FAAH, FAAH2, FAAP100, FAAP20, FABP1, FABP3, FABP5P3, FADD, FADS1, FADS2, FAF1, FAF2, FAH, FAHD1,
FAHD2A, FAM107B, FAM114A2, FAM117A, FAM133B, FAM135A, FAM135B, FAM13A, FAM13B, FAM161B, FAM162A, FAM168A, FAM168B, FAM169A, FAM184A, FAM185A, FAM186A, FAM193A, FAM193B, FAM20A, FAM20C, FAM219A, FAM21EP, FAM220A, FAM222A,
FAM222A-AS1, FAM222B, FAM227B, FAM228B, FAM234B, FAM32A, FAM3B, FAM3C, FAM43A, FAM43B, FAM47E, FAM66C, FAM76A, FAM81A, FAM86B1, FAM86B2, FAM86FP, FAM86HP, FAM86KP, FAM8A1, FANCA, FANCD2, FANCE, FANCG, FANCL,
FANCM, FANK1, FARS2, FARSA, FASN, FASTK, FASTKD1, FASTKD4, FAU, FAUP4, FBF1, FBL, FBLL1, FBLN1, FBLN7, FBRS, FBXL12, FBXL15, FBXL17, FBXL18, FBXL20, FBXL5, FBXO10, FBXO11, FBXO15,
FBXO21, FBXO22, FBXO24, FBXO25, FBXO31, FBXO33, FBXO34, FBXO34-AS1, FBXO36, FBXO38, FBXO4, FBXO45, FBXO46, FBXO5, FBXO9, FBXW2, FBXW4, FBXW5, FBXW8, FBXW9, FCF1, FCGRT, FCHO1, FCHSD2, FCSK,
FDFT1, FDX1, FDXR, FEM1A, FEM1B, FEN1, FER, FGA, FGD4, FGD5-AS1, FGF21, FGF9, FGFR1, FGFR3P6, FGFR4, FGG, FGL1, FHIP1B, FHL1P1, FHL2, FIGN, FIGNL1, FILIP1L, FIP1L1, FIRRM,
FIS1, FKBP14, FKBP15, FKBP1A, FKBP1B, FKBP2, FKBP3, FKBP4, FKBP7, FKBP9, FLII, FLJ38576, FLOT1, FLT3LG, FLYWCH1, FMC1, FMC1-LUC7L2, FMNL1, FMNL2, FMNL3, FN3K, FN3KRP, FNBP1, FNBP1L, FNDC3A,
FNIP1, FNIP2, FNTB, FO704657.1, FOSL1, FOSL2, FOSL2-AS1, FOXA2, FOXA3, FOXD4L4, FOXJ1, FOXJ3, FOXK2, FOXN2, FOXN3, FOXO3, FOXP1, FPGS, FPR1, FRA10AC1, FRAS1, FRG1, FRG1-DT, FRG1BP, FRG1CP,
FRG1HP, FRG1JP, FRMD5, FRMD6, FRRS1, FRS3, FRYL, FSAF1, FSD1, FSD1L, FST, FTCDNL1, FTL, FTO, FUBP3, FUS, FUT1, FUT5, FUT6, FUT8, FUZ, FXN, FXR2, FXYD6, FYCO1,
FZD4, FZD4-DT, FZD9, G3BP1, G3BP2, G6PC1, G6PC3, G6PD, GAB1, GABARAP, GABARAPL1, GABRE, GADD45A, GADD45B, GALE, GALK1, GALK2, GALM, GALNT11, GALNT4, GAMT, GAN, GAPDH, GAPVD1, GAREM1,
GARS1, GAS2, GAS2L1, GASK1B, GASK1B-AS1, GATA2, GATAD1, GATAD2A, GATB, GATC, GATD1, GATD1-DT, GATM, GBA1, GBA1LP, GBX2, GBX2-AS1, GCA, GCC2-AS1, GCDH, GCFC2, GCLC, GCNT1, GCNT2, GCNT3,
GCSH, GDE1, GDF15, GDF9, GDNF, GDPGP1, GEMIN2, GEMIN4, GEMIN7, GEN1, GET1, GFER, GFI1B, GFM1, GFM2, GFOD1, GFOD2, GFPT1, GGA1, GGA2, GGACT, GGCT, GGCX, GGH, GGPS1,
GGT7, GHET1, GHITM, GHRHR, GID4, GIN1, GINM1, GINS1, GINS2, GINS3, GIT1, GIT2, GJC2, GK5, GLB1, GLB1L, GLCCI1, GLE1, GLG1, GLI1, GLI4, GLIPR1L1, GLIS2-AS1, GLO1, GLOD4,
GLRA1, GLRX3, GLS, GLS2, GLT8D1, GLT8D2, GLUD1, GLUD1P2, GLUD1P3, GLUL, GMDS, GMDS-DT, GMNN, GMPPB, GMPS, GNA12, GNA13, GNAI2, GNAL, GNAO1, GNAO1-DT, GNAQ, GNAS, GNB1L, GNE,
GNG4, GNG5, GNL1, GNL3, GNPAT, GNPDA1, GNPNAT1, GNPTG, GNS, GOLGA1, GOLGA3, GOLGA7B, GOLGA7B-DT, GOLGA8A, GOLGA8B, GOLGB1, GOLM2, GOLPH3, GOLPH3L, GOLT1A, GON4L, GOPC, GORASP1, GORASP2, GOSR1,
GOT1, GOT1-DT, GOT2, GPAA1, GPANK1, GPATCH3, GPATCH8, GPBP1L1, GPC6, GPD1, GPER1, GPHRA, GPHRB, GPI, GPLD1, GPN2, GPN3, GPR107, GPR108, GPR137, GPR146, GPR156, GPR158, GPR19, GPR199P,
GPR35, GPR37L1, GPR6, GPRC5B, GPRC5C, GPRC5D-AS1, GPS1, GPS2, GPT, GPT2, GPX2, GPX3, GPX4, GRAMD1A, GRAMD1C, GRB2, GRB7, GREB1, GRHPR, GRIA2, GRIFIN, GRIN1, GRINA, GRK3, GRK4,
GRK6, GRM1, GRM2, GRPEL1, GRSF1, GSAP, GSDMB, GSDMD, GSK3B, GSK3B-DT, GSKIP, GSR, GSTA4, GSTCD, GSTM4, GSTO1, GSX1, GTF2A1, GTF2A1-AS1, GTF2A2, GTF2B, GTF2E1, GTF2E2, GTF2F1, GTF2H1,
GTF2H2C, GTF2H3, GTF2H4, GTF2H5, GTF2I, GTF2IP12, GTF2IP4, GTF2IRD1P1, GTF3C3, GTF3C4, GTF3C5, GTF3C6, GTPBP3, GTPBP4, GTPBP8, GUCD1, GUSB, GUSBP1, GUSBP2, GVQW3, GXYLT1, H1-10, H1-2, H1-4, H2AC10P,
H2AC11, H2AC14, H2AC17, H2AC4, H2AC6, H2AJ, H2AX, H2AZ1, H2AZ2-DT, H2BC10, H2BC11, H2BC14, H2BC15, H2BC17, H2BC3, H2BC4, H2BC5, H3-3B, H3C10, H3C12, H3C9P, H3P3, H3P41, H4C11, H4C12,
H4C16, H4C4, H4C8, H6PD, HAAO, HACD2, HACD3, HACL1, HAGH, HAGLR, HAL, HAMP, HAP1, HAPSTR1, HARBI1, HASPIN, HAUS2, HAUS5, HAUS5-DT, HAUS6, HAUS8, HAVCR1, HAX1, HBEGF, HBP1,
HCFC1, HCFC2, HCG15, HCG20, HCG25, HCG27, HCG9, HCN3, HCP5, HDAC1, HDAC11, HDAC11-AS1, HDAC2, HDAC4, HDAC4-AS1, HDAC5, HDAC7, HDDC3, HDHD2, HDIP1, HDLBP, HEATR1, HEATR5A, HEATR5A-DT, HECTD1,
HECTD4, HEG1, HELZ2, HEMK1, HEMK2, HERC2P2, HERC3, HERPUD1, HES1, HES2, HES4, HES6, HEXA, HEXA-AS1, HEXIM1, HEXIM2, HFE, HGD, HGSNAT, HHATL, HHEX, HIBCH, HID1, HIF1A, HIF1AN,
HIGD1A, HIGD2B, HIKESHI, HINFP, HINT1, HINT2, HINT3, HIP1, HIP1R, HIRA, HISLA, HIST1H3B, HIST1H3C, HIVEP1, HIVEP2, HJV, HK1, HK2, HK2-DT, HKDC1, HLA-A, HLA-DMA, HLA-L, HLCS, HLTF,
HM13, HMBOX1, HMBS, HMGA1, HMGA2, HMGB1, HMGB3P22, HMGCL, HMGCS1, HMGN1, HMGN2, HMGN3, HMGXB3, HMGXB4, HMMR, HMOX2, HMX2, HNF1A, HNF1A-AS1, HNF4A-AS1, HNF4G, HNMT, HNRNPA0, HNRNPA1, HNRNPA3,
HNRNPAB, HNRNPC, HNRNPDL, HNRNPF, HNRNPH3, HNRNPK, HNRNPL, HNRNPLL, HNRNPUL1, HNRNPUL2, HNRNPUL2-BSCL2, HOMER1, HOMER2, HOMER3, HOOK1, HOOK2, HOXA4, HOXB5, HOXB8, HOXC6, HOXC9, HOXD1, HP, HPCAL1, HPD,
HPN, HPS4, HPS5, HPS6, HPX, HRAS, HRH3, HROB, HS1BP3, HS1BP3-IT1, HS2ST1, HS3ST2, HSBP1, HSBP1L1, HSCB, HSD11B1L, HSD11B2, HSD17B11, HSD17B2, HSD17B6, HSD17B7, HSD52, HSDL2, HSF2, HSF2BP,
HSP90AA1, HSP90AB1, HSP90B1, HSPA1A, HSPA1B, HSPA1L, HSPA2, HSPA2-AS1, HSPA4, HSPA4L, HSPA6, HSPA9, HSPB1, HSPD1, HSPE1, HSPE1-MOB4, HTR1A, HTR5A, HTT, HTT-AS, HUS1, HUWE1, HYAL3, HYAL4, HYOU1,
IARS1, IBA57, IBA57-DT, ICA1L, ICAM1, ICAM3, ICAM4-AS1, ICAM5, ICE1, ID1, ID2, ID2-AS1, ID3, IDH1, IDH1-AS1, IDH3A, IDH3B, IDI1, IDUA, IER2, IER3IP1, IER5, IFFO2, IFI35, IFIH1,
IFITM2, IFNAR1, IFNAR2, IFNGR1, IFNLR1, IFRD1, IFRD2, IFT122, IFT20, IFT38, IFT46, IFT56, IFT70A, IFT80, IFT88, IGDCC3, IGDCC4, IGF2, IGF2BP1, IGF2BP2, IGF2BP3, IGFALS, IGHMBP2, IGLV4-69, IK,
IKBKB, IKBKB-DT, IKBKG, IKZF3, IKZF4, IL10RB, IL12A-AS1, IL17RD, IL17RE, IL18R1, IL1R1, IL4I1, IL4R, IL5, IL6ST, IL6ST-DT, ILF2, ILK, ILKAP, ILRUN-AS1, IMMP1L, IMPA2, IMPDH2, IMPG1, ING1,
INHBE, INIP, INO80B, INO80B-WBP1, INO80C, INPP1, INPP4A, INPP5F, INSIG2, INSR, INTS1, INTS10, INTS11, INTS12, INTS14, INTS5, INTS6, INTS6-AS1, INTS8, INTS9, INTU, INVS, IP6K1, IP6K2, IPO11,
IPO13, IPO4, IPO5, IQCE, IQCH-AS1, IQGAP1, IQGAP2, IQGAP3, IQSEC1, IRAG1-AS1, IRAK1BP1, IRAK2, IRF1, IRF2, IRF2-DT, IRF2BP1, IRF2BP2, IRGQ, IRS1, ISCA1, ISCU, ISG15, ISG20, ISG20L2, ISL2,
ISLR2, ISM1, ISM2, ITFG2-AS1, ITGA1, ITGA10, ITGA2B, ITGA6, ITGA7, ITGAE, ITGB1, ITGB1-DT, ITGB1BP1, ITGB2, ITGB3BP, ITGB4, ITGB5, ITIH1, ITM2C, ITPKC, ITPR1, ITPR1-DT, ITPR2, ITPR3, ITPRID2,
ITPRIPL2, ITSN1, ITSN2, IVD, JADE1, JAK3, JAML, JARID2, JARID2-AS1, JDP2, JMJD1C, JMJD4, JMJD6, JMJD7, JMJD7-PLA2G4B, JMY, JOSD1, JPX, JRK, JRKL, JTB, JTB-DT, JUN, JUNB, JUP,
KANK2, KANK4, KANSL1, KANSL1-AS1, KANSL1L, KANSL2, KANSL3, KARS1, KAT14, KAT5, KAT6A, KAT7, KAT8, KATNA1, KATNB1, KAZALD1, KBTBD2, KBTBD4, KBTBD6-DT, KCNAB2, KCNB1, KCNC1, KCNC4, KCNC4-DT, KCNG3,
KCNH1, KCNH6, KCNIP2, KCNIP2-AS1, KCNK12, KCNK5, KCNQ1OT1, KCNQ2, KCNS2, KCTD1, KCTD11, KCTD14, KCTD19, KCTD21, KCTD3, KCTD5, KCTD7, KCTD8, KDELR2, KDF1, KDM1A, KDM1B, KDM2A, KDM3A, KDM3B,
KDM4A, KDM4C, KDM4D, KDM5B, KDM5D, KDM6B, KDM7A, KDM7A-DT, KDSR, KGD4, KHDC4, KHDRBS3, KHNYN, KIAA0319, KIAA0319L, KIAA0825, KIAA1143, KIAA1586, KIAA1958, KIAA2013, KIF12, KIF13B, KIF15, KIF16B, KIF18B,
KIF1B, KIF2A, KIF2C, KIF6, KIF9, KIFBP, KIFC1, KIFC3, KILH, KIRREL3, KLB, KLC1, KLC2, KLF10, KLF11, KLF13, KLHDC1, KLHDC10, KLHDC3, KLHDC4, KLHL18, KLHL20, KLHL21, KLHL22, KLHL24,
KLHL31, KLHL32, KLHL36, KLHL5, KLHL7, KLLN, KMT2C, KMT5A, KNL1, KNSTRN, KPNA3, KPNA6, KPNA7, KPNB1, KPNB1-DT, KRABD2, KRCC1, KRI1, KRIT1, KRR1, KRT18, KRT19, KRT7, KRT7-AS, KRT8,
KRTAP10-6, KRTAP5-7, KRTDAP, KYAT3, KYNU, L2HGDH, L3MBTL1, L3MBTL2, LACTB, LACTB2, LAMA5, LAMB2, LAMC1, LAMP1, LAMTOR1, LAMTOR2, LAMTOR5, LAMTOR5-AS1, LANCL1, LANCL2, LAP3, LAPTM4A, LAPTM4B, LARGE2, LARP1,
LARP4, LARP4B, LARS2, LASP1, LATS1, LBHD1, LBP, LBX2, LCA5L, LCDR, LCK, LCMT1, LCMT1-AS1, LCOR, LCORL, LCP2, LDAH, LDB1, LDHA, LDLR, LDLRAD4, LEAP2, LEMD2, LEMD3, LENG8,
LENG8-AS1, LEO1, LETM1, LFNG, LGALS1, LGALS3BP, LGALS8, LGALS8-AS1, LGALSL, LGMN, LGR4, LHFPL4, LHFPL5, LIG3, LIG4, LIM2, LIMA1, LIMD1, LIMK1, LIMK2, LIMS1, LIN52, LIN54, LIN7C, LINC-PINT,
LINC00216, LINC00240, LINC00261, LINC00339, LINC00467, LINC00485, LINC00528, LINC00620, LINC00652, LINC00654, LINC00662, LINC00680, LINC00862, LINC00863, LINC00886, LINC00957, LINC01089, LINC01091, LINC01098, LINC01101, LINC01140, LINC01145, LINC01149, LINC01191, LINC01270,
LINC01271, LINC01275, LINC01285, LINC01293, LINC01322, LINC01409, LINC01431, LINC01451, LINC01485, LINC01549, LINC01558, LINC01569, LINC01586, LINC01600, LINC01623, LINC01635, LINC01671, LINC01686, LINC01767, LINC01820, LINC01843, LINC01844, LINC01876, LINC01909, LINC01970,
LINC02008, LINC02068, LINC02210, LINC02210-CRHR1, LINC02259, LINC02275, LINC02324, LINC02352, LINC02366, LINC02410, LINC02453, LINC02454, LINC02458, LINC02611, LINC02709, LINC02764, LINC02777, LINC02884, LINC02889, LINC02944, LINC02971, LINC02987, LINC03011, LINC03050, LINC03051,
LINC03064, LINC03100, LINC03146, LINGO1-AS1, LINS1, LIPT1, LITAF, LITATS1, LLGL2, LMAN1, LMBR1, LMBRD1, LMCD1, LMF2, LMLN, LMNA, LMNB2, LMNTD2, LMO7, LNCATV, LNCOC1, LNCTAM34A, LNPEP, LOC100128362, LOC100130612,
LOC100419318, LOC100505985, LOC100506235, LOC100506405, LOC100507250, LOC100652758, LOC100996660, LOC101926907, LOC101927344, LOC101927572, LOC101928450, LOC101928565, LOC101928894, LOC101929270, LOC101929408, LOC101929609, LOC102723305, LOC102723834, LOC102724023, LOC102724087, LOC102724220, LOC105369167, LOC105370103, LOC105370777, LOC105371789,
LOC105372295, LOC105372705, LOC105374796, LOC105375992, LOC105376060, LOC105376944, LOC105377261, LOC105377329, LOC107984851, LOC107984948, LOC107986277, LOC107987014, LOC124900193, LOC124900204, LOC124900217, LOC124900275, LOC124900291, LOC124900322, LOC124900339, LOC124900375, LOC124900430, LOC124900562, LOC124901355, LOC124902453, LOC124903567,
LOC124903629, LOC124903667, LOC124904048, LOC124904154, LOC124904634, LOC124904686, LOC124904695, LOC124904795, LOC124904890, LOC124904917, LOC124905119, LOC124905134, LOC124909425, LOC127814295, LOC283683, LOC388282, LOC389602, LOC400622, LOC729732, LONP1, LONP2, LONRF1, LONRF3, LOX, LPAR6,
LPCAT1, LPCAT2, LPCAT3, LPGAT1, LPGAT1-AS1, LPIN1, LRAT, LRATD2, LRBA, LRCH3, LRCH4, LRG1, LRIG1, LRIG3, LRIG3-DT, LRMDA, LRP1, LRP2BP, LRP4-AS1, LRP6, LRPAP1, LRPPRC, LRRC1, LRRC17, LRRC23,
LRRC27, LRRC28, LRRC36, LRRC37A3, LRRC40, LRRC41, LRRC46, LRRC47, LRRC49, LRRC4C, LRRC56, LRRC57, LRRC59, LRRC71, LRRC75B, LRRC8D, LRRC9, LRRCC1, LRWD1, LSAMP, LSG1, LSM1, LSM10, LSM12, LSM14A,
LSM14B, LSM2, LSM5, LSM8, LSP1P4, LSR, LSS, LTB4R2, LTBP1, LTBP3, LTBP4, LTBR, LTN1, LTO1, LUC7L, LUC7L3, LUCAT1, LURAP1L, LY6S-AS1, LYN, LYPD5, LYPLA1, LYPLA2, LYPLAL1, LYPLAL1-DT,
LYRM1, LYRM2, LYRM4, LYSMD1, LYSMD4, LYZ, LZIC, LZTR1, LZTS2, MAB21L3, MACROH2A2, MAD2L1BP, MAD2L2, MADCAM1, MADD, MAEA, MAF1, MAFA, MAFB, MAFF, MAFG, MAFK, MAG, MAGI1-IT1, MAGI2-AS3,
MAGOH, MAGOH-DT, MAGOHB, MALAT1, MALSU1, MAMDC2, MAML2, MAN1A1, MAN1A2, MAN2B2, MAN2C1, MANBAL, MANCR, MANF, MAP1LC3B, MAP2, MAP2K1, MAP2K2, MAP2K3, MAP2K4, MAP2K5, MAP2K5-DT, MAP2K7, MAP3K11, MAP3K12,
MAP3K14, MAP3K15, MAP3K2, MAP3K3, MAP3K6, MAP3K7, MAP4, MAP4K2, MAP4K3, MAP4K3-DT, MAP4K5, MAPK11, MAPK13, MAPK14, MAPK1IP1L, MAPK6, MAPK6-DT, MAPK8IP2, MAPKAPK5, MAPKAPK5-AS1, MAPKBP1, MAPRE2, MARCHF3, MARCHF4, MARCHF7,
MARCHF8, MARCKS, MARK2, MARK3, MARK4, MARS1, MARVELD2, MASP1, MASP2, MAST1, MASTL, MAT1A, MAT2A, MAT2B, MATK, MATN1, MATN3, MATR3, MAZ, MBD1, MBD3, MBD4, MBD6, MBLAC1, MBLAC2,
MBNL1, MBNL2, MBOAT1, MBOAT7, MBTPS2, MC5R, MCAT, MCC, MCEE, MCFD2, MCL1, MCM3AP, MCM3AP-AS1, MCM4, MCM7, MCM8, MCM8-AS1, MCM9, MCMDC2, MCOLN1, MCRIP2, MCRS1, MCTS2, MCU, MDH1,
MDH2, MDN1, MDP1, MEA1, MED1, MED10, MED15, MED15P9, MED16, MED22, MED23, MED24, MED26, MED27, MED31, MED4, MED8, MED9, MEF2A, MEF2D, MEGF8, MEGF9, MEIS1, MEIS2, MEMO1,
MEST, MET, METAP1, METAP1D, METAP2, Metazoa_SRP, METTL15, METTL18, METTL21A, METTL23, METTL25B, METTL27, METTL2A, METTL3, METTL4, METTL6, METTL9, MEX3A, MEX3C, MEX3D, MFAP1, MFAP3, MFF, MFF-DT, MFNG,
MFSD1, MFSD11, MFSD12, MGAT1, MGAT4A, MGC12916, MGC16275, MGME1, MGRN1, MGST1, MGST2, MGST3, MHENCR, MIA2, MICA, MICAL3, MICB, MICU1, MICU2, MICU3, MID1IP1, MIDEAS, MIDEAS-AS1, MIDN, MIER3,
MIF4GD, MIF4GD-DT, MIGA1, MIGA2, MIIP, MILIP, MIMS1, MIMT1, MINCR, MINDY1, MIPOL1, MIR100HG, MIR1302-3, MIR132, MIR145, MIR1470, MIR17HG, MIR191, MIR194-2HG, MIR2113HG, MIR219A1, MIR22HG, MIR300, MIR3131, MIR3142HG,
MIR3153, MIR3155A, MIR3178, MIR3180-4, MIR3181, MIR3189, MIR3195, MIR320A, MIR3622B, MIR3649, MIR3659HG, MIR375, MIR378D2HG, MIR3912, MIR3913-1, MIR3928, MIR3976HG, MIR425, MIR4258, MIR4421, MIR4437, MIR4458HG, MIR4479, MIR4512, MIR4519,
MIR4522, MIR4525, MIR4638, MIR4672, MIR4716, MIR4727, MIR4733, MIR4733HG, MIR4734, MIR4757, MIR4767, MIR4795, MIR4999, MIR5091, MIR5093, MIR548AL, MIR548AQ, MIR548AW, MIR548H2, MIR549A, MIR567, MIR5696, MIR5707, MIR5708, MIR6081,
MIR6508, MIR6737, MIR6766, MIR6781, MIR6790, MIR6864, MIR6865, MIR7-3, MIR7-3HG, MIR762HG, MIR7973-1, MIR9-3HG, MIS12, MIS18BP1, MISO1, MITD1, MIX23, MKNK1, MKRN1, MKRN2, MLEC, MLF2, MLH1, MLH3, MLLT1,
MLLT6, MLST8, MLXIPL, MMADHC, MMD, MMS22L, MMUT, MNAT1, MND1, MNMIP1, MNS1, MNT, MOB1B, MOGAT3, MOGS, MOK, MON1B, MORC2, MORF4L1, MORN1, MORN3, MOSMO, MOSPD3, MPG, MPHOSPH10,
MPHOSPH6, MPHOSPH8, MPLKIP, MPND, MPPE1, MPRIP, MPST, MPV17, MPV17L2, MPZL1, MR1, MRE11, MRFAP1, MRGBP, MRM1, MRM2, MRM3, MRO, MROCKI, MROH1, MRPL1, MRPL10, MRPL12, MRPL14, MRPL15,
MRPL16, MRPL17, MRPL18, MRPL19, MRPL20, MRPL20-AS1, MRPL21, MRPL24, MRPL27, MRPL28, MRPL3, MRPL30, MRPL32, MRPL34, MRPL35, MRPL36, MRPL38, MRPL39, MRPL4, MRPL40, MRPL43, MRPL44, MRPL45, MRPL46, MRPL47,
MRPL48, MRPL49, MRPL50, MRPL52, MRPL53, MRPL54, MRPL57, MRPL58, MRPL9, MRPS10, MRPS11, MRPS14, MRPS15, MRPS17, MRPS18B, MRPS2, MRPS21, MRPS22, MRPS23, MRPS26, MRPS27, MRPS28, MRPS31, MRPS31P5, MRPS34,
MRPS35, MRPS5, MRPS6, MRRF, MRTFA, MSH6, MSI2, MSI2-AS1, MSL1, MSL2, MST1, MST1L, MSTO1, MT1F, MT1X, MT2A, MTA1, MTA3, MTAP, MTCL1, MTCO3P12, MTCO3P47, MTDH, MTERF1, MTERF4,
MTF2, MTFMT, MTFR1L, MTG1, MTG2, MTHFD1L, MTHFD2, MTHFD2L, MTIF2, MTMR12, MTMR14, MTMR2, MTMR4, MTMR9, MTREX, MTSS1, MTSS2, MTTP, MTX2, MUL1, MUS81, MVB12A, MXD1, MXD4, MXI1,
MXRA7, MXRA8, MYADM, MYBPC1, MYC, MYCBP2, MYCL, MYDGF, MYG1, MYL12-AS1, MYL12A, MYL12B, MYL5, MYL6, MYLIP, MYNN, MYO15A, MYO15B, MYO19, MYO1A, MYO1B, MYO1E, MYO5C, MYO6, MYO7A,
MYO9A, MYO9B, MYOM1, MYRF, MZF1, MZT2A, NAA20, NAA30, NAA35, NAA50, NAA80, NAB2, NABP1, NACA, NACC2, NAE1, NAF1, NAGK, NAGLU, NAGPA, NAMPT, NAMPT-AS1, NANOS1, NAPA, NAPB,
NAPG, NARS1, NARS2, NASP, NAT10, NAT8, NAT9, NBAS, NBEA, NBN, NBPF1, NBPF11, NBPF15, NBPF19, NBPF25P, NBPF9, NBR1, NCAPD2P1, NCAPG, NCAPH2, NCBP1, NCBP2, NCBP2AS2, NCBP3, NCDN,
NCK1, NCK1-DT, NCKAP5L, NCOA2, NCOA3, NCOA4, NCOA5, NCOA6, NCOA7, NCR3LG1, NCSTN, NDC1, NDC80, NDEL1, NDFIP2, NDFIP2-AS1, NDOR1, NDRG2, NDST2, NDUFA10, NDUFA11, NDUFA13, NDUFA2, NDUFA3, NDUFA5,
NDUFA6, NDUFA6-DT, NDUFAB1, NDUFAF1, NDUFAF3, NDUFAF4, NDUFAF5, NDUFAF6, NDUFAF7, NDUFB5, NDUFB7, NDUFB9, NDUFC2, NDUFC2-KCTD14, NDUFS3, NDUFS4, NDUFS6, NDUFS7, NDUFV1, NDUFV1-DT, NDUFV2, NDUFV2-AS1, NEAT1, NECAB3, NECAP1,
NECAP2, NECTIN1, NECTIN2, NECTIN3, NEDD4, NEDD4L, NEIL2, NEIL3, NEK1, NEK3, NEK4, NEK7, NEK8, NEK9, NELFA, NELFCD, NELFE, NEMF, NEMP1, NES, NET1, NEU3, NEU4, NEURL2, NEUROD4,
NF1, NFATC2IP, NFATC3, NFE2L1, NFE2L2, NFIA, NFIA-AS1, NFIC, NFIL3, NFIX, NFKB2, NFKBIA, NFKBIE, NFKBIL1, NFKBIZ, NFS1, NGEF, NGRN, NHERF1, NHERF2, NHLRC1, NHLRC3, NHP2, NHSL1, NIBAN2,
NID1, NIFK-AS1, NINJ1, NIP7, NIPSNAP2, NIT2, NKAIN1, NKAP, NKAPP1, NKD1, NKIRAS1, NKIRAS2, NKTR, NKX2-1, NKX3-1, NKX3-2, NLE1, NLGN2, NLK, NLN, NLRC4, NLRX1, NMB, NMD3, NME1,
NME1-NME2, NME6, NME7, NMNAT1, NMRAL1, NMT1, NOAZFP, NOB1, NOC3L, NOC4L, NOD1, NODAL, NOL10, NOL11, NOL12, NOL3, NOL4L, NOL6, NOL7, NOLC1, NOM1, NOMO1, NOMO2, NOMO3, NOP10,
NOP14, NOP16, NOP2, NOP53, NOP56, NOP58, NORAD, NOS1AP, NOS2, NOS3, NOSIP, NOTUM, NOXA1, NOXO1, NPAT, NPC1L1, NPDC1, NPHP1, NPHP3, NPHP3-ACAD11, NPLOC4, NPM1, NPPA-AS1, NPPB, NPRL3,
NPTN, NPTX1, NPW, NQO1, NQO1-DT, NQO2, NQO2-AS1, NR0B2, NR1H3, NR2C1, NR2C2, NR2F2, NR2F6, NR4A1, NR4A3, NR5A1, NR5A2, NRDE2, NREP, NRF1, NRL, NRM, NRP1, NRSN2, NRXN2,
NSA2, NSD2, NSD3, NSFL1C, NSG2, NSL1, NSMCE1, NSMCE1-DT, NSMCE2, NSMCE3, NSMCE4A, NSMF, NSUN5, NSUN6, NT5C, NT5DC1, NT5DC2, NT5M, NTAN1, NTMT1, NUB1, NUBP1, NUBPL, NUCB2, NUCKS1,
NUDC, NUDCD2, NUDT1, NUDT13, NUDT16, NUDT16-DT, NUDT16L1, NUDT17, NUDT18, NUDT2, NUDT22, NUDT3, NUDT4, NUDT6, NUDT8, NUDT9, NUF2, NUFIP2, NUMA1, NUP107, NUP153, NUP214, NUP37, NUP43, NUP50,
NUP50-DT, NUP54, NUP58, NUP62, NUP93, NUP93-DT, NUP98, NUPR1, NUS1, NUTF2, NUTM1, NUTM2A-AS1, NUTM2B-AS1, NXF1, NXN, NXPE3, NXT1, OARD1, OAS3, OAT, OAZ3, OBSL1, OCEL1, ODAD1, ODC1,
OFD1, OGA, OGDH, OGDHL, OGFOD2, OGFR-AS1, OGG1, OGT, OLA1, OLFM1, OLFM2, OMA1, ONECUT1, ONECUT2, OPA1, OPA3, OPRM1, ORAI1, ORC3, ORM2, ORMDL2, ORMDL3, OS9, OSBP, OSBP2,
OSBPL3, OSBPL6, OSBPL7, OSBPL8, OSBPL9, OSCAR, OSCP1, OSER1, OSER1-DT, OSGEPL1, OSGEPL1-AS1, OSGIN1, OSMR, OSR1, OSR2, OST4, OSTC, OTOP2, OTUD1, OTUD4, OTUD5, OTUD7B, OTULIN, OTULIN-DT, OTX1,
OVCA2, OXLD1, OXR1, OXSR1, P2RX4, P2RX6, P3H3, P4HA2, P4HB, PA2G4, PAAF1, PABPC1, PABPC1L, PABPC4, PABPN1, PACC1, PACSIN2, PACSIN3, PAFAH1B2, PAFAH1B3, PAFAH2, PAH, PAICS, PAK1IP1, PAK4,
PALB2, PALS1, PAM16, PANK1, PANK3, PANK4, PAOX, PAPOLA, PAPSS1, PAQR4, PARD6B, PARD6G-AS1, PARGP1, PARK7, PARN, PARP1, PARP10, PARP12, PARP14, PARP16, PARP2, PARP3, PARPBP, PASK, PATL1,
PATL1-DT, PATL2, PATZ1, PAWR, PAXBP1, PAXBP1-AS1, PBK, PBLD, PBRM1, PC, PCAT7, PCBP1-AS1, PCBP2, PCCB, PCDH1, PCDHB13, PCDHB2, PCDHB8, PCDHB9, PCDHGA12, PCDHGB1, PCED1A, PCGF2, PCGF3, PCGF3-AS1,
PCGF5, PCID2, PCIF1, PCK1, PCLAF, PCM1, PCMTD1, PCMTD2, PCNP, PCNT, PCNX1, PCNX4, PCNX4-DT, PCOLCE, PCSK1, PCSK9, PCTP, PCYT2, PDAP1, PDCD2, PDCD2L, PDCD6IPP2, PDCL3, PDE11A, PDE2A
